HIPK3 (homeodomain interacting protein kinase 3)
Homo sapiens, KEA3, PhosD.All library

Content: substrates predicted by PhosD

Predicted substrates (19):
ANK3, CASP10, CASP8, CFLAR, DAPK1, DEDD, EDAR, FADD, FAS, IRAK1, MYD88, NOL3, PEA15, PIDD1, RIPK1, TNFRSF10A, TNFRSF10B, TNFRSF1A, TRADD
